Unfavorable prognostic genes in Rectum Adenocarcinoma (TCGA)
Homo sapiens, Human Protein Atlas

Genes (54):
- PLOD3 (procollagen-lysine,2-oxoglutarate 5-dioxygenase 3): (potential, p 1.86e-4)
- NCF2 (neutrophil cytosolic factor 2): (potential, p 3.22e-4)
- YBX2 (Y-box binding protein 2): (potential, p 6.81e-4)
- IGFBP3 (insulin like growth factor binding protein 3): (potential, p 3.20e-4)
- ST6GALNAC2 (ST6 N-acetylgalactosaminide alpha-2,6-sialyltransferase 2): (potential, p 3.52e-4)
- SH3BGRL3 (SH3 domain binding glutamate rich protein like 3): (potential, p 4.10e-4)
- HSPB1 (heat shock protein family B (small) member 1): (potential, p 8.01e-4)
- HOXA4 (homeobox A4): (potential, p 1.08e-4)
- SYP (synaptophysin): (potential, p 7.27e-4)
- TMEM50A (transmembrane protein 50A): (potential, p 1.11e-4)
- REEP2 (receptor accessory protein 2): (potential, p 7.43e-4)
- CD63 (CD63 molecule): (potential, p 1.36e-4)
- STEAP4 (STEAP4 metalloreductase): (potential, p 1.51e-4)
- HOXD8 (homeobox D8): (potential, p 1.34e-4)
- GALNT2 (polypeptide N-acetylgalactosaminyltransferase 2): (potential, p 4.81e-5)
- GNAL (G protein subunit alpha L): (potential, p 2.38e-4)
- S100A13 (S100 calcium binding protein A13): (potential, p 3.30e-5)
- CYB5R1 (cytochrome b5 reductase 1): (potential, p 2.35e-4)
- CISD3 (CDGSH iron sulfur domain 3): (potential, p 3.14e-4)
- PCGF2 (polycomb group ring finger 2): (potential, p 3.13e-4)
- GAS1 (growth arrest specific 1): (potential, p 1.18e-4)
- PRKCE (protein kinase C epsilon): (potential, p 8.47e-4)
- INAFM2 (InaF motif containing 2): (potential, p 2.16e-4)
- OSR1 (odd-skipped related transcription factor 1): (potential, p 6.44e-4)
- CCDC107 (coiled-coil domain containing 107): (potential, p 8.83e-4)
- HCFC1R1 (host cell factor C1 regulator 1): (potential, p 2.35e-4)
- CTSD (cathepsin D): (potential, p 9.56e-5)
- ST3GAL3 (ST3 beta-galactoside alpha-2,3-sialyltransferase 3): (potential, p 1.69e-4)
- CRYAB (crystallin alpha B): (potential, p 9.71e-4)
- SHC1 (SHC adaptor protein 1): (potential, p 4.00e-4)
- CPTP (ceramide-1-phosphate transfer protein): (potential, p 2.36e-4)
- SRPX (sushi repeat containing protein X-linked): (potential, p 1.08e-4)
- MAP3K6 (mitogen-activated protein kinase kinase kinase 6): (potential, p 1.03e-5)
- LRCH4 (leucine rich repeats and calponin homology domain containing 4): (potential, p 6.37e-4)
- ABHD4 (abhydrolase domain containing 4, N-acyl phospholipase B): (potential, p 8.17e-4)
- MAOB (monoamine oxidase B): (potential, p 3.20e-4)
- SSBP2 (single stranded DNA binding protein 2): (potential, p 3.41e-5)
- IFI30 (IFI30 lysosomal thiol reductase): (potential, p 5.38e-4)
- DBP (D-box binding PAR bZIP transcription factor): (potential, p 6.13e-4)
- RCAN2 (regulator of calcineurin 2): (potential, p 2.72e-4)
- PCDHGC3 (protocadherin gamma subfamily C, 3): (potential, p 6.52e-4)
- HIGD1B (HIG1 hypoxia inducible domain family member 1B): (potential, p 7.95e-4)
- AQP9 (aquaporin 9): (potential, p 6.45e-4)
- GOLT1A (golgi transport 1A): (potential, p 1.79e-4)
- KRTCAP2 (keratinocyte associated protein 2): (potential, p 4.36e-4)
- NRSN2 (neurensin 2): (potential, p 7.66e-4)
- GNPAT (glyceronephosphate O-acyltransferase): (potential, p 5.87e-4)
- TMOD1 (tropomodulin 1): (potential, p 2.77e-5)
- GBA1 (glucosylceramidase beta 1): (potential, p 6.13e-4)
- LGMN (legumain): (potential, p 1.95e-4)
- DLG5 (discs large MAGUK scaffold protein 5): (potential, p 7.40e-4)
- FGR (FGR proto-oncogene, Src family tyrosine kinase): (potential, p 7.38e-4)
- PTPRU (protein tyrosine phosphatase receptor type U): (potential, p 6.38e-4)
- MARCHF2 (membrane associated ring-CH-type finger 2): (potential, p 4.61e-4)
